Organism: Homo sapiens
Source: Enrichr library Tissue Protein Expression from ProteomicsDB
Set type: proteins with high abundance in a cell line or tissue by mass spectrometry
Resource: https://www.proteomicsdb.org/

Genes (301):
PTDSS2, RRP8, IQSEC1, ASTN1, MPEG1, DENND4B, IRF5, FASTKD2, PITPNM2, TREX1, HOMER1, SPRYD3, MTUS1, ADGRF5, PACSIN1, SDAD1, ZNF451, GZMK, DNAAF4, SYT15, ARL11, AHCTF1, BRCA2, EP300, COL20A1,
PGAP6, CD101, WDSUB1, TRAF3IP3, ZC3H18, SMC6, CHEK2, SP140L, PLEKHO1, ITPRIP, NFATC2, GTPBP10, LILRB1, KPTN, ITFG2, EIF4ENIF1, TASOR, RAF1, SMARCAL1, TACC3, TRPC1, C2CD2, PIRT, NEDD9, RAPGEF5,
POLA1, DOCK10, PRKCH, SREBF1, CDKAL1, MYH3, CALCOCO2, RBM22, IKZF3, RAPGEF2, BCAT1, BECN1, TDP1, LRTM3, CDC50A, NDRG4, TEK, ANKS1A, AKNA, CMTM5, BAHD1, ZMYND11, BPIFB3, RBM27, BCAR3,
SYDE2, TNIP2, PDPK1, FUT7, MKNK1, CARNMT1, ACTR5, DOK1, ARHGAP6, KDM2A, AKAP17A, CPB1, EHMT2, NRG2, ACBD5, SLC25A31, METTL16, OGFOD1, SPATA17, SENP3, TADA3, SCAF1, GLE1, CHD1, FNIP1,
NR3C1, RBM33, VWA5B1, MBD3, DZIP1, TXK, FEZ2, MON1B, NRBF2, RAPH1, CNOT4, GDE1, DHX35, ZNFX1, MAZ, ZNF355P, DMAP1, PTPRB, GDPD2, OMA1, CFAP47, STAU2, RILPL2, BICRA, CD274,
AKAP10, STAP1, CD5, CKAP2L, SLC9A9, AP4E1, ZNF22, TAF8, STX10, KIAA0930, ATG4C, ZNF512B, ONECUT2, TYK2, VEZT, TRIT1, RIPK2, PRIM1, CCDC82, RETREG2, DNAJB14, GCH1, ARHGAP27, BCL11B, MIB1,
LUZP1, JMY, TAF1A, NDST2, MERTK, MAT1A, EXOSC7, PDE3B, DNMBP, DENND2A, ZZZ3, ATP8A1, STK11IP, MFHAS1, SIK3, FANCG, SFSWAP, ARID4A, GSG1, CEP135, TREML1, POLR3C, HELZ, KDR, CAMTA1,
EHMT1, SLC40A1, CDH12, STON2, CARD6, PIP5K1A, PDE1B, PTPRH, SV2A, ANKRD30A, ATP2B3, PSD4, EFR3B, WSCD2, PRAG1, SLAMF6, SLC7A9, BLNK, SIGLEC5, SKAP1, PPIL2, IL4I1, PEX14, RGS14, NTAQ1,
FMR1, GALNT8, KAZN, GPRIN3, AATF, WDR20, STK17A, TLK1, RFX5, SEL1L3, PIK3C2A, KIN, PIK3R3, BMP2K, IRF8, NFKBIE, PEAK1, TRIML2, SHROOM1, DAAM1, VEPH1, ST3GAL5, TSSK3, ATRX, BTN3A1,
MOB3B, MICAL3, SH3BP5L, KLRB1, PTPN2, USP28, TULP4, GTPBP2, MED30, RASSF4, MYCBP2, SIKE1, CAMKK2, TLR8, KHNYN, MBD2, ZNF680, ENTPD3, TMEM106B, CD3D, CCDC162P, ATG13, SYNRG, CNNM3, MPHOSPH8,
CGAS, SETD1A, KMO, MYO1H, NSMCE2, PTPN22, PAOX, OSBPL5, MAP3K3, FMO4, INO80C, RELB, EMB, CCDC136, GRK6, ZBBX, LIMK1, SASH1, TXNIP, CALHM6, JAK3, CREB3L4, CEP85, SH2D3C, SOS2,
TRPC4, DIS3L, GIGYF1, C6orf47, FGD5, DCHS2, FOXK2, RASGRP2, FLI1, HSPBAP1, INPP5F, FAAH2, PRAM1, SLC15A3, SPATA2, SLC46A1, SLC39A5, ZEB2, MED27, RNGTT, FBH1, VSIG10, ARHGAP29, USP3, NEK1,
CLK3

Gene list: spleen
